Sindbis virus: curated Gene Ontology annotations
Source: UniProt-GOA
Evidence codes: EXP inferred from experiment; IDA direct assay; IMP mutant phenotype; IPI physical interaction; ISS sequence or structural similarity

T=4 icosahedral viral capsid (cellular component, GO:0039619)
- P03316 (Structural polyprotein): located in, IDA PMID:8415660

host cell Golgi apparatus (cellular component, GO:0044177)
- P03316: located in, EXP PMID:36191050

host cell cytoplasm (cellular component, GO:0030430)
- P03317 (Polyprotein P1234): located in, ISS
- P03316: located in, EXP PMID:23785213
- P0DOK0 (Frameshifted structural polyprotein): located in, EXP PMID:23785213

host cell cytoplasmic vesicle membrane (cellular component, GO:0044162)
- P03317: located in, EXP PMID:16571828; located in, ISS

host cell endoplasmic reticulum (cellular component, GO:0044165)
- P03316: located in, EXP PMID:36191050

host cell nucleus (cellular component, GO:0042025)
- P03317: located in, ISS
- P03316: located in, ISS
- P0DOK0: located in, ISS

host cell plasma membrane (cellular component, GO:0020002)
- P03317: located in, ISS
- P03316: part of, IDA PMID:17483865; located in, EXP PMID:23785213; located in, EXP PMID:2408229
- P0DOK0: located in, EXP PMID:23785213; located in, EXP PMID:3829124; located in, EXP PMID:27852864

icosahedral viral capsid, spike (cellular component, GO:0098029)
- P03316: part of, IDA PMID:10482600

virion membrane (cellular component, GO:0055036)
- P03316: located in, EXP PMID:3829124; located in, EXP PMID:2408229
- P0DOK0: located in, EXP PMID:875134

7-methylguanosine mRNA capping (biological process, GO:0006370)
- P03317: involved in, IDA PMID:7831320

membrane fusion (biological process, GO:0061025)
- P03316: involved in, IDA PMID:10482600

negative regulation of cytoplasmic stress granule assembly (biological process, GO:0062030)
- P03317: involved in, IDA PMID:18684830

positive stranded viral RNA replication (biological process, GO:0039690)
- P03317: involved in, IDA PMID:1824787; involved in, IDA PMID:7517863; involved in, IDA PMID:8107248

symbiont-mediated suppression of host toll-like receptor signaling pathway (biological process, GO:0039722)
- P03316: involved in, IDA PMID:33673546
- P0DOK0: involved in, ISS

symbiont-mediated suppression of host transcription (biological process, GO:0039653)
- P03317: involved in, IDA PMID:17108023; involved in, IDA PMID:30232189; involved in, IMP PMID:30232189

virion attachment to host cell (biological process, GO:0019062)
- P03316: involved in, IMP PMID:7684466

5'-3' RNA polymerase activity (molecular function, GO:0034062)
- P03317: enables, EXP PMID:19036396

ADP-ribosylarginine-[protein] hydrolase activity (molecular function, GO:0003875)
- P03317: enables, IDA PMID:28150709

ATP hydrolysis activity (molecular function, GO:0016887)
- P03317: enables, ISS

RNA-directed RNA polymerase activity (molecular function, GO:0003968)
- P03317: enables, IDA PMID:7517863; enables, IDA PMID:8107248; enables, IDA PMID:19036396

adenylyltransferase activity (molecular function, GO:0070566)
- P03317: enables, IDA PMID:17005674

mRNA 5'-triphosphate monophosphatase activity (molecular function, GO:0140818)
- P03317: enables, ISS

mRNA methyltransferase activity (molecular function, GO:0008174)
- P03317: enables, IMP PMID:8610444

poly(A) RNA polymerase activity (molecular function, GO:1990817)
- P03317: enables, EXP PMID:17005674

protein binding (molecular function, GO:0005515)
- P03316: enables, IPI with UniProtKB:P51617 PMID:33673546

ribonucleoside triphosphate phosphatase activity (molecular function, GO:0017111)
- P03317: enables, ISS

ubiquitin-like protein ligase binding (molecular function, GO:0044389)
- P03316: enables, IPI with UniProtKB:Q9CUN6 PMID:22020285; enables, IPI with UniProtKB:Q9HCE7 PMID:22020285
